Organism: Homo sapiens
Source: Orphanet rare diseases and associated genes

Associated genes (1):
- PSTPIP1 (proline-serine-threonine phosphatase interacting protein 1): disease-causing germline mutation(s), PMID:26025129

Disease: Hyperzincemia and hypercalprotectinemia
A rare inborn error of zinc metabolism characterized by recurrent infections, hepatosplenomegaly, anemia (unresponsive to iron supplementation) and chronic systemic inflammation in the presence of high plasma concentrations of zinc and calprotectin. Patients typically present dermal ulcers or other cutaneous manifestations (e.g. inflammation) and arthralgia. Severe epistaxis and spontaneous hematomas have also been reported.
Identifier: ORPHA:251523
Parent terms: is a Disorder of zinc metabolism and transport; is a Metabolic disease with skin involvement; is a Genetic autoinflammatory syndrome with skin involvement; is a Rare hereditary autoinflammatory disease; is a Autoinflammatory syndrome with skin involvement; is a Pyogenic autoinflammatory syndrome; is a Pyogenic autoinflammatory syndrome of childhood
